positive regulation of protein localization to chromatin
Drosophila melanogaster, Gene Ontology annotations

Any process that activates or increases the frequency, rate or extent of protein localization to chromatin.

Identifier: GO:0120187
Synonyms: positive regulation of protein localisation to chromatin
Parent terms: is a positive regulation of protein localization; is a regulation of protein localization to chromatin
Regulates: positively regulates protein localization to chromatin
Aspect: biological process
Evidence codes: IMP mutant phenotype

Genes annotated directly (1):
- Haspin (haspin): involved in, IMP (has input pds5; has input vtd) PMID:32750047
